ZDHHC8 (Homo sapiens): relations recorded in curated interaction databases

ZDHHC8 interacts with ARF6 (BioGRID) [PMID 34079125]; CAV1 (BioGRID) [PMID 34079125]; CDC42 (BioGRID) [PMID 31871319]; CLDND1 (IntAct/BioGRID) [PMID 26186194, 28514442, 33961781]; DCAF4 (BioGRID) [PMID 30945288]; GJA1 (BioGRID) [PMID 34079125]; KCNJ2 (IntAct) [PMID 32541000]; KRAS (IntAct/BioGRID) [PMID 30194290, 34079125]; LYN (BioGRID) [PMID 34079125]; NRAS (IntAct/BioGRID) [PMID 30194290, 30639242]; PARD3 (BioGRID) [PMID 34079125]; PKHD1 (BioGRID) [PMID 34079125]; RAC1 (BioGRID) [PMID 31871319]; RAC2 (BioGRID) [PMID 31871319]; RAC3 (BioGRID) [PMID 31871319]; RHOA (BioGRID) [PMID 31871319]; RHOB (BioGRID) [PMID 31871319]; RHOF (BioGRID) [PMID 31871319]; RHOG (BioGRID) [PMID 31871319]; RHOJ (BioGRID) [PMID 31871319]; RHOQ (BioGRID) [PMID 31871319]; RHOU (BioGRID) [PMID 31871319]; RNF43 (BioGRID) [PMID 34702444]; TOP3B (BioGRID) [PMID 35748872].